Gene set: Cellular Response to Corticosteroid Stimulus (GO:0071384)
Species: Homo sapiens
Database: Enrichr library GO Biological Process 2026
Set type: genes annotated to a Gene Ontology biological process
Resource: http://www.geneontology.org/

Genes (27):
UGT1A8, AKR1C3, BCL2L11, ZNF764, UGT1A7, ZFP36L2, SSTR4, NEUROD1, UGT1A4, REST, FAM107A, UGT1A1, UGT1A9, ZFP36L1, UGT1A10, ANXA1, UGT1A5, UGT1A3, SSTR2, HNRNPU, NR3C1, UGT1A6, UBE2L3, ZFP36, GPER1,
SSTR5, ISL1
